Kinase: CDK3 (cyclin dependent kinase 3)
Organism: Homo sapiens
Source: KEA3, PhosD.All library
Content: substrates predicted by PhosD

Predicted substrates (192):
ABL1, ABL2, AKT1, AKT2, AMPH, ASAP1, ASAP2, ATF1, ATF2, ATF3, ATF4, ATM, ATR, AURKB, BATF, BATF3, BRCA1, BRF1, CABLES1, CABLES2, CAMK1, CAMK2A, CBLL1, CCNA1, CCNA2,
CCNB1, CCNC, CCND1, CCND2, CCND3, CCNE1, CCNG1, CCNG2, CCNT2, CD2AP, CDK1, CDK14, CDK2, CDK3, CDK4, CDK5, CDK5R1, CDK6, CDK9, CEBPA, CEBPB, CEBPD, CEBPE, CEBPG, CHD3,
CHEK1, CHEK2, CHL1, CHUK, COP1, CREB1, CREB3, CREB5, CREM, CSK, CSNK1A1, CSNK2A1, CSNK2A2, CTTN, DDIT3, DYRK1A, DYRK1B, EGFR, EIF2AK2, EPHB4, ERG, ETS1, ETS2, FCAR, FER,
FN1, FOS, FOSL1, FOSL2, FRK, GABPA, GRB2, GSK3B, GTF2B, HCFC1, HLA-B, HUNK, IKBKB, IRAK1, JAK2, JDP2, JUN, KIR3DL1, KMT2C, L3MBTL1, LATS2, LRSAM1, MAFB, MAP2K4, MAP2K7,
MAP3K1, MAP3K3, MAP3K7, MAPK1, MAPK10, MAPK14, MAPK3, MAPK8, MAPK9, MAPKAPK5, MDM4, MET, MID1, MKNK1, MKRN3, MNAT1, MOK, MYLK, NEDD9, NEK9, NFATC2, NFE2L1, NFE2L2, NTRK3, PAK1,
PAK2, PIK3CB, PIK3R1, PIM1, PML, PPFIA1, PPFIA2, PPFIA3, PPP1CA, PPP1CB, PPP1CC, PPP3CB, PPP4C, PRKAA1, PRKACA, PRKCB, PRKCD, PRKD1, PRKDC, PRMT2, PTK2, RAF1, RB1, RBBP6, RBL1,
RBL2, RCHY1, RELA, RING1, RNF187, RNF2, RNF40, RPS6KA2, RPS6KA4, RPS6KA5, RPS6KB1, SGK1, SH3PXD2A, SHANK2, SMARCD1, SMARCD3, SNRK, SRC, STK24, STK25, STK26, STK3, STK4, SYK, TFCP2,
TGM2, TJP1, TLK1, TNK2, TP63, TP73, TRAF2, TRIM27, TRIM46, TRIM55, UBP1, UHRF1, UHRF2, VAV1, VCAM1, VRK1, XIAP
